Relations of Homo sapiens MAPK3 in curated interaction databases, through Pathway Commons

MAPK3 interacts with ABHD14B (IntAct/BioGRID) [PMID 32707033]; ADAM15 (BioGRID) [PMID 18296648]; ADRA1D (IntAct) [PMID 26617989]; AGTR1 (HPRD) [PMID 12473660]; AKR1C1 (IntAct/BioGRID) [PMID 18230642, 18624398]; AMOT (BioGRID) [PMID 24722188]; APEX1 (BioGRID) [PMID 28986522]; APOL2 (IntAct/BioGRID) [PMID 26496610]; ARHGEF2 (BioGRID) [PMID 35831314]; ARRB1 (BioGRID/HPRD) [PMID 10347142]; ARRB2 (IntAct/BioGRID/HPRD) [PMID 12473660, 25241761]; ASNS (BioGRID) [PMID 26344197]; ATF2 (BIND/IntAct/BioGRID) [PMID 9155018, 25241761]; ATF7IP (IntAct/BioGRID) [PMID 26496610]; ATG16L1 (BioGRID) [PMID 35831314]; ATOH1 (BioGRID) [PMID 27542412]; ATP1A1 (BioGRID/HPRD) [PMID 15069082]; ATP5F1B (BioGRID) [PMID 19847302]; AURKA (BioGRID) [PMID 24412244]; AVPR2 (BioGRID/HPRD) [PMID 12473660]; AXIN1 (IntAct) [PMID 17510365]; BAG6 (IntAct/BioGRID) [PMID 26496610]; BCAR1 (BioGRID) [PMID 33001583]; BCL2 (HPRD) [PMID 10677502]; BCL2L11 (BioGRID) [PMID 21924351, 24269611].
MAPK3 interacts with BCL3 (BIND/HPRD) [PMID 15469820]; BLVRA (IntAct/DIP) [PMID 18463290]; BRAF (IntAct/BioGRID) [PMID 24412244, 25241761]; BRCA1 (BioGRID) [PMID 18593910]; BTBD10 (IntAct/BioGRID) [PMID 21900206]; BTG2 (BioGRID) [PMID 15788397]; BUB1 (BioGRID) [PMID 24412244]; C10orf88 (BioGRID) [PMID 33961781]; C19orf25 (BioGRID) [PMID 33961781]; C1QBP (BioGRID/HPRD) [PMID 11866440]; C4orf36 (BioGRID) [PMID 36736316]; CALD1 (BioGRID) [PMID 1331069]; CAPZB (BioGRID) [PMID 35271311]; CASP8 (IntAct/HPRD) [PMID 17290218]; CASP9 (HPRD) [PMID 12792650]; CAV1 (BioGRID/HPRD) [PMID 10781609, 12388423]; CCDC6 (BioGRID/HPRD) [PMID 14712216, 25241761]; CCNF (BioGRID) [PMID 36114006]; CD24 (IntAct) [PMID 22731636]; CD248 (IntAct) [PMID 32814053]; CDC23 (IntAct/BioGRID) [PMID 24722188]; CDC25C (BioGRID) [PMID 16582626]; CDC37 (IntAct/BioGRID) [PMID 31980649]; CDC45 (BioGRID) [PMID 14625311]; CDH1 (BioGRID) [PMID 24412244].
MAPK3 interacts with CDK1 (BioGRID) [PMID 21924351, 26459638]; CDKN2A (BioGRID) [PMID 24412244]; CEBPB (HPRD) [PMID 15878863]; CELF1 (IntAct/BioGRID) [PMID 26496610]; CFTR (IntAct) [PMID 36012204]; CHEK2 (BioGRID) [PMID 26344197]; CHERP (IntAct/BioGRID) [PMID 32707033]; CIC (BioGRID) [PMID 29844126]; CIITA (BioGRID) [PMID 18245089]; CLIC5 (BioGRID) [PMID 33961781]; CLSPN (BioGRID) [PMID 36736316]; CLUAP1 (BioGRID) [PMID 29615496]; COMMD8 (BioGRID) [PMID 35831314]; COPS5 (BioGRID) [PMID 31950832]; CPLX4 (IntAct/BioGRID) [PMID 28514442, 33961781]; CPXM1 (IntAct/BioGRID) [PMID 18230642, 18624398]; CREBBP (BioGRID) [PMID 18443043, 29259132]; CREM (BioGRID) [PMID 11466319]; CRP (IntAct/BioGRID) [PMID 18230642, 18624398]; CSAG1 (IntAct) [PMID 32761762]; CSAG2 (IntAct) [PMID 32761762]; CSAG3 (IntAct) [PMID 32761762]; CSNK2A2 (BioGRID) [PMID 35271311]; CSNK2B (IntAct/BioGRID) [PMID 32707033]; CSTF1 (BioGRID) [PMID 26344197].
MAPK3 interacts with CSTF2T (IntAct/BioGRID) [PMID 26496610]; CTNND1 (BioGRID) [PMID 32010791]; CUEDC1 (BioGRID) [PMID 33961781]; CUEDC2 (BioGRID) [PMID 23776205]; CUL4A (BioGRID) [PMID 30945288]; CYLD (BioGRID) [PMID 34497368]; DAPK1 (BIND/IntAct/BioGRID/HPRD) [PMID 15616583, 25241761]; DCC (BioGRID/HPRD) [PMID 11986622, 24412244]; DCP1A (IntAct/BioGRID) [PMID 24722188]; DCUN1D1 (BioGRID) [PMID 26344197]; DEPTOR (BioGRID) [PMID 35216969]; DHPS (IntAct/BioGRID) [PMID 23602568, 24722188, 25852190, 26496610, 31980649, 32296183 and 2 more]; DHRS2 (HPRD) [PMID 11279232]; DLC1 (BioGRID) [PMID 24412244]; DNM1L (BioGRID) [PMID 34965427]; DUSP1 (IntAct/BioGRID/HPRD) [PMID 10617468, 11278799, 20347885, 25241761, 31980649]; DUSP10 (HPRD) [PMID 10597297]; DUSP2 (IntAct) [PMID 20347885]; DUSP3 (IntAct/BioGRID/HPRD) [PMID 10224087, 12840032]; DUSP4 (BioGRID/HPRD) [PMID 7535768, 11387337, 19843478, 27432908]; DUSP5 (BioGRID/HPRD) [PMID 7836374]; DUSP6 (IntAct/BioGRID/HPRD) [PMID 9535927, 12840032, 25515236, 27432908, 27880917, 31980649 and 1 more]; DUSP7 (IntAct/BioGRID) [PMID 32707033]; DUSP8 (BioGRID) [PMID 27432908]; DUSP9 (IntAct/BioGRID/HPRD) [PMID 11988087, 25241761, 27432908, 27880917, 28675297, 32707033].
MAPK3 interacts with DYNC1I2 (IntAct/BioGRID) [PMID 26496610]; ECM1 (BioGRID) [PMID 33961781]; EDF1 (BioGRID) [PMID 33961781]; EGFR (BioGRID) [PMID 24412244]; EIF5A (IntAct/BioGRID) [PMID 32707033]; ELK1 (BIND/IntAct/BioGRID/HPRD) [PMID 8208531, 8586671, 9020136, 9130707, 9155018, 9235954 and 10 more]; ELK4 (BIND/BioGRID) [PMID 9020136, 9130707]; EML4 (BioGRID) [PMID 36736316]; EPB41L5 (BioGRID) [PMID 33961781]; EPOR (HPRD) [PMID 12538595]; ERF (IntAct/BioGRID) [PMID 32707033, 33961781]; ESR1 (HPRD) [PMID 12118371]; ESR2 (BioGRID) [PMID 29509190]; ETNK2 (BioGRID) [PMID 33961781]; ETS1 (HPRD) [PMID 11948414]; ETV1 (BioGRID) [PMID 11551945]; FAM133A (BioGRID) [PMID 33961781]; FAM135B (IntAct) [PMID 32814053]; FAM83D (IntAct/BioGRID) [PMID 31980649, 32707033]; FASN (BioGRID) [PMID 19847302]; FBXO32 (BioGRID) [PMID 33462405]; FBXW7 (BioGRID) [PMID 24412244, 25753158]; FCGR2B (HPRD) [PMID 15081531]; FERMT2 (BioGRID) [PMID 26344197]; FKBP2 (IntAct/BioGRID) [PMID 18230642, 18624398].
MAPK3 interacts with FKBP5 (IntAct/BioGRID) [PMID 31980649]; FNDC3A (BioGRID) [PMID 32963011]; FOS (BioGRID) [PMID 16123044]; FOXP2 (IntAct/BioGRID) [PMID 24722188]; FPR1 (IntAct) [PMID 22447027]; FRS2 (BioGRID) [PMID 12974390]; GAB1 (HPRD) [PMID 12008033, 15379552]; GAB2 (IntAct/BioGRID/HPRD) [PMID 12008033, 14530346, 15356145]; GALE (BioGRID) [PMID 26344197]; GATA1 (HPRD) [PMID 15967790]; GATA4 (HPRD) [PMID 11585926]; GEMIN5 (IntAct/BioGRID) [PMID 26496610]; GH1 (IntAct) [PMID 17353931]; GJA1 (HPRD) [PMID 12637502]; GLG1 (IntAct/BioGRID) [PMID 32707033]; GMFB (BioGRID/HPRD) [PMID 8639570]; GPS2 (IntAct/BioGRID) [PMID 26186194, 28514442, 33961781]; GRK2 (HPRD) [PMID 10574913]; GRN (BioGRID) [PMID 33961781]; GRSF1 (IntAct/BioGRID) [PMID 32707033]; GSE1 (IntAct/BioGRID) [PMID 26496610]; GTF2I (BioGRID/HPRD) [PMID 10648599]; H2AC4 (BioGRID) [PMID 19847302]; H2AC8 (BioGRID) [PMID 19847302]; H4C1 (BioGRID) [PMID 19847302].
MAPK3 interacts with H4C11 (BioGRID) [PMID 19847302]; H4C12 (BioGRID) [PMID 19847302]; H4C13 (BioGRID) [PMID 19847302]; H4C14 (BioGRID) [PMID 19847302]; H4C15 (BioGRID) [PMID 19847302]; H4C16 (BioGRID) [PMID 19847302]; H4C2 (BioGRID) [PMID 19847302]; H4C3 (BioGRID) [PMID 19847302]; H4C4 (BioGRID) [PMID 19847302]; H4C5 (BioGRID) [PMID 19847302]; H4C6 (BioGRID) [PMID 19847302]; H4C8 (BioGRID) [PMID 19847302]; H4C9 (BioGRID) [PMID 19847302]; HADH (BioGRID) [PMID 19847302]; HDAC4 (BioGRID/HPRD) [PMID 11114188]; HDAC6 (BioGRID) [PMID 24089523, 29259132]; HES6 (BioGRID) [PMID 17868320]; HEXIM1 (BioGRID) [PMID 29845934]; HIF1A (HPRD) [PMID 10551817]; HMGCS1 (BioGRID) [PMID 35831314]; HMMR (IntAct/BioGRID/HPRD) [PMID 11403955, 32707033, 35831314]; HNF4A (BioGRID) [PMID 20371703]; HSCB (IntAct/BioGRID) [PMID 28380382]; HSF1 (BIND/BioGRID/HPRD) [PMID 8940068, 9155018, 31244938]; HSF4 (HPRD) [PMID 16581800].
MAPK3 interacts with HSP90AA1 (IntAct/BioGRID) [PMID 31980649]; HSP90AB1 (IntAct/BioGRID) [PMID 31980649]; HSP90AB2P (IntAct/BioGRID) [PMID 31980649]; HSPA1A (BioGRID) [PMID 31980649]; HSPA1B (BioGRID) [PMID 31980649]; HSPA5 (IntAct/BioGRID) [PMID 31980649]; HSPA6 (IntAct/BioGRID) [PMID 31980649]; HSPA7 (IntAct/BioGRID) [PMID 31980649]; HSPA8 (IntAct/BioGRID) [PMID 31980649]; HSPB8 (HPRD) [PMID 11342557]; HTRA2 (BioGRID) [PMID 17906618]; HTRA4 (IntAct/BioGRID) [PMID 31470122]; HTT (IntAct/BioGRID) [PMID 26496610]; ID2 (IntAct/BioGRID) [PMID 18230642, 18624398]; IER3 (BioGRID/HPRD) [PMID 12356731]; IFI16 (BioGRID) [PMID 25693804]; ILF3 (BioGRID) [PMID 31772275]; ILK (IntAct/BioGRID) [PMID 31980649, 32707033]; ILKAP (BioGRID) [PMID 26344197]; INSR (BioGRID/HPRD) [PMID 11409918]; IP6K3 (IntAct/BioGRID) [PMID 26496610]; IQGAP1 (BioGRID) [PMID 15655247]; IRS1 (BioGRID) [PMID 17640984]; IRX2 (BIND) [PMID 15133517]; ITGAV (BioGRID) [PMID 23640055].
MAPK3 interacts with ITGB3 (BioGRID) [PMID 23640055]; JUN (BioGRID/HPRD) [PMID 1922387, 14676207]; JUND (HPRD) [PMID 14676207]; KHDRBS2 (IntAct/BioGRID) [PMID 28514442, 33961781]; KHSRP (IntAct/BioGRID) [PMID 32707033]; KIAA1549 (BioGRID) [PMID 24412244, 25241761]; KIF14 (BioGRID) [PMID 31586073]; KIRREL2 (BioGRID) [PMID 26186194]; KLF11 (IntAct/BioGRID) [PMID 31980649]; KLHL32 (IntAct) [PMID 32814053]; KPNA2 (BioGRID) [PMID 35831314]; KRT8 (HPRD) [PMID 11788583]; KSR2 (HPRD) [PMID 12975377]; L3MBTL3 (IntAct/BioGRID) [PMID 24722188]; LAMTOR3 (BioGRID/HPRD) [PMID 9733512]; LCK (HPRD) [PMID 8506364]; LGALS3 (IntAct/BioGRID) [PMID 26496610]; LIMS1 (IntAct/BioGRID) [PMID 32707033]; LIPE (HPRD) [PMID 11581251]; LMNB2 (BioGRID) [PMID 26344197]; LRPAP1 (HPRD) [PMID 15342917]; LRPPRC (IntAct/BioGRID) [PMID 31980649]; LRRC4 (BioGRID) [PMID 27884160]; LRRK2 (IntAct/BioGRID) [PMID 31046837, 32707033]; LTN1 (IntAct/BioGRID) [PMID 26496610, 32707033].
MAPK3 interacts with LYN (IntAct/BioGRID/HPRD) [PMID 11131153, 22731636]; MAFG (BioGRID) [PMID 25219500]; MAGEA11 (BioGRID) [PMID 19828458]; MAGED1 (IntAct/BioGRID) [PMID 24722188]; MAP2K1 (BIND/IntAct/BioGRID/HPRD) [PMID 8226933, 8626767, 9006895, 9733512, 10748187, 11134045 and 4 more]; MAP2K2 (BIND/BioGRID/HPRD) [PMID 8226933, 8626767, 9006895, 11134045]; MAP2K3 (BioGRID/HPRD) [PMID 8226933]; MAP3K1 (BIND/IntAct/BioGRID) [PMID 12049732, 24135036, 25241761]; MAP3K14 (HPRD) [PMID 12049732]; MAP3K3 (IntAct) [PMID 16407301]; MAPK1 (IntAct/BioGRID/HPRD) [PMID 12473660, 16424009, 19058874, 23397142, 23602568, 26344197 and 4 more]; MAPK14 (IntAct/BioGRID/HPRD) [PMID 11238443, 12697810, 21675959, 23397142]; MAPK8 (HPRD) [PMID 15778365]; MAPKAPK2 (BioGRID) [PMID 14499342, 21675959]; MAPT (BioGRID) [PMID 9614189, 10090741]; MBP (BioGRID/HPRD) [PMID 10339476, 11570821, 14530346, 17906618, 19910486, 21924351]; MCM2 (BioGRID) [PMID 25963833]; MED1 (BioGRID) [PMID 18391015]; METAP2 (HPRD) [PMID 15544353]; METTL2B (BioGRID) [PMID 26344197]; METTL3 (BioGRID) [PMID 33217317]; MKNK1 (BIND/IntAct/BioGRID/HPRD) [PMID 9155018, 32707033]; MKNK2 (IntAct/BioGRID) [PMID 32707033]; MRFAP1L1 (IntAct) [PMID 32814053]; MTMR12 (BioGRID) [PMID 26344197].
MAPK3 interacts with MYC (BIND/BioGRID/HPRD) [PMID 9155018, 15210690]; MYLK (HPRD) [PMID 10402467]; MYOG (IntAct/BioGRID) [PMID 24722188]; NAB2 (IntAct/BioGRID) [PMID 24722188]; NCAPD2 (IntAct/BioGRID) [PMID 32707033]; NCKIPSD (HPRD) [PMID 14559906]; NGFR (HPRD) [PMID 8407983]; NMD3 (BioGRID) [PMID 26344197]; NPTX2 (BioGRID) [PMID 33961781]; NR4A2 (BioGRID) [PMID 17681692]; NRAS (BioGRID) [PMID 24412244]; NTMT1 (BioGRID) [PMID 22939629]; NTRK1 (HPRD) [PMID 1463607]; NTRK3 (HPRD) [PMID 11205744]; NUDT21 (IntAct/BioGRID) [PMID 26496610]; NUP153 (BioGRID) [PMID 17255949]; NUP58 (IntAct/BioGRID) [PMID 21900206]; OTUD7B (IntAct) [PMID 32814053]; PADI3 (IntAct) [PMID 32814053]; PAK2 (BioGRID/HPRD) [PMID 12226077, 26344197]; PARP1 (IntAct/DIP) [PMID 16627622]; PARVA (IntAct/BioGRID) [PMID 32707033]; PCF11 (IntAct/BioGRID) [PMID 26496610]; PCM1 (BioGRID) [PMID 25241761]; PDCD6IP (IntAct/BioGRID) [PMID 32707033].
MAPK3 interacts with PDE6G (HPRD) [PMID 12624098]; PDGFRL (BioGRID) [PMID 24412244]; PEA15 (BIND/IntAct/BioGRID/HPRD) [PMID 11702783, 21900206, 32296183, 33961781]; PEDS1 (BioGRID) [PMID 26496610]; PFKFB1 (IntAct/BioGRID) [PMID 18230642, 18624398]; PFKM (IntAct/BioGRID) [PMID 18230642, 18624398]; PFN1 (IntAct/BioGRID) [PMID 26496610]; PHF3 (IntAct/BioGRID) [PMID 23602568, 32707033]; PI4KB (BioGRID) [PMID 26459638]; PKM (IntAct) [PMID 24606918]; PLA2G4A (BioGRID) [PMID 21185392]; PLAT (HPRD) [PMID 15861134]; PLCB1 (HPRD) [PMID 11287604]; PML (BioGRID) [PMID 19861416]; PNKD (IntAct/BioGRID) [PMID 25066297, 26186194]; PPARA (HPRD) [PMID 10187842]; PPME1 (BioGRID) [PMID 33961781]; PPP1CA (IntAct/HPRD) [PMID 12624094, 12840032]; PPP1R21 (BioGRID) [PMID 33961781]; PPP2CA (IntAct/BioGRID/HPRD) [PMID 12624094, 12840032]; PRDX3 (BioGRID) [PMID 19847302]; PRKCA (BioGRID) [PMID 35831314]; PRKCD (HPRD) [PMID 12759139]; PRKCE (HPRD) [PMID 16461926]; PRKCSH (BioGRID) [PMID 33961781].
MAPK3 interacts with PRKCZ (HPRD) [PMID 15721486]; PRKN (BioGRID) [PMID 35256949]; PRNP (IntAct/BioGRID) [PMID 29791485]; PRX (BioGRID) [PMID 36736316]; PTGDR (BioGRID) [PMID 24493589]; PTGS2 (BioGRID) [PMID 21187340]; PTPDC1 (IntAct/BioGRID) [PMID 27880917]; PTPN11 (IntAct/BioGRID/HPRD) [PMID 8197172, 23397142]; PTPN5 (IntAct/BioGRID/HPRD) [PMID 9857190, 27880917, 28330616, 28675297, 33961781]; PTPN7 (IntAct/BioGRID/HPRD) [PMID 10206983, 10559944, 10702794, 12413699, 27880917]; PTPRB (IntAct) [PMID 12840032, 19167335]; PTPRC (IntAct) [PMID 19167335]; PTPRE (BioGRID/HPRD) [PMID 12754301]; PTPRG (IntAct) [PMID 19167335]; PTPRJ (IntAct) [PMID 19167335, 19494114]; PTPRK (IntAct) [PMID 19167335]; PTPRO (IntAct) [PMID 19167335]; PTPRR (IntAct/BioGRID/HPRD) [PMID 9857190, 10419510, 27880917]; PXN (BioGRID/HPRD) [PMID 11784715, 35831314]; RAB4A (HPRD) [PMID 8112321]; RAF1 (BioGRID/HPRD) [PMID 9446616, 11409918, 19058874]; RALGDS (BIND/IntAct/BioGRID/HPRD) [PMID 9155018, 25241761]; RB1 (BioGRID) [PMID 24412244]; RBM26 (IntAct/BioGRID) [PMID 26496610]; RBM4 (IntAct/BioGRID) [PMID 26496610].
MAPK3 interacts with RCAN1 (HPRD) [PMID 12063245]; RET (IntAct/BioGRID/HPRD) [PMID 16153436, 25241761]; RFFL (BioGRID) [PMID 33961781]; RFX7 (IntAct/BioGRID) [PMID 32707033]; RIN3 (IntAct/BioGRID) [PMID 32552912]; RNF114 (IntAct/BioGRID) [PMID 21900206]; RNF181 (BioGRID) [PMID 33961781]; RPS6KA1 (IntAct/BioGRID/HPRD) [PMID 12832467, 31980649, 32707033]; RPS6KA2 (BIND/IntAct/BioGRID/HPRD) [PMID 8939914, 9155018, 12832467, 23602568, 25241761, 31678930 and 2 more]; RPS6KA3 (IntAct/BioGRID/HPRD) [PMID 8939914, 12832467, 25241761, 31980649, 32707033]; RPS6KA4 (IntAct/BioGRID/HPRD) [PMID 9792677]; RPS6KA5 (IntAct/BioGRID) [PMID 32707033]; RPS6KA6 (IntAct/BioGRID) [PMID 21900206, 31678930, 32707033]; RPTOR (BioGRID) [PMID 21071439]; RSU1 (IntAct/BioGRID) [PMID 32707033]; RXRA (BioGRID) [PMID 20371703]; RYK (BioGRID) [PMID 21875946]; SCAND1 (IntAct/BioGRID) [PMID 21900206]; SCGN (IntAct) [PMID 30209240]; SCRIB (IntAct/BioGRID) [PMID 20622900]; SEPTIN8 (BioGRID) [PMID 35831314]; SIRT6 (IntAct/BioGRID) [PMID 26496610]; SLC25A23 (BioGRID) [PMID 36736316]; SLC25A25 (BioGRID) [PMID 36736316]; SMAD2 (HPRD) [PMID 12193595].
MAPK3 interacts with SNCA (BioGRID) [PMID 12121974]; SNCG (BioGRID/HPRD) [PMID 12121974]; SNRNP27 (IntAct/BioGRID) [PMID 28514442, 33961781]; SORBS3 (HPRD) [PMID 15184391]; SOS1 (BioGRID) [PMID 8621459]; SOX2 (BioGRID) [PMID 29556337]; SP1 (BioGRID/HPRD) [PMID 11904305, 17889508, 35831314]; SPANXN4 (BioGRID) [PMID 33961781]; SPIB (BioGRID/HPRD) [PMID 8632909]; SPOP (BioGRID) [PMID 31772275]; SQSTM1 (IntAct) [PMID 20154642]; SRC (BioGRID) [PMID 23242524, 24412244]; SREBF1 (BioGRID/HPRD) [PMID 10627507, 10915800]; SREBF2 (BioGRID/HPRD) [PMID 10627507, 14988395]; STAB2 (BioGRID) [PMID 18387958]; STAR (BioGRID) [PMID 19426868]; STAT3 (HPRD) [PMID 11350938, 11780390]; STAT5A (BIND/HPRD) [PMID 10194762]; STK11 (BioGRID) [PMID 24412244]; STMN1 (BioGRID/HPRD) [PMID 8325880, 8376365]; STMN2 (HPRD) [PMID 9525956]; STUB1 (BioGRID) [PMID 29326975]; SULT4A1 (BioGRID) [PMID 20920535]; SURF6 (BioGRID) [PMID 33961781]; SYK (HPRD) [PMID 9218456].
MAPK3 interacts with SYMPK (IntAct/BioGRID) [PMID 26496610]; SYN1 (HPRD) [PMID 10725920]; SYNE1 (BioGRID) [PMID 19861416]; SYNE2 (BioGRID) [PMID 19861416]; SYT6 (BioGRID) [PMID 33961781]; TAF6 (IntAct/BioGRID) [PMID 26496610]; TAL1 (HPRD) [PMID 8423803]; TAL2 (HPRD) [PMID 8152805]; TBX3 (IntAct/BioGRID) [PMID 26496610]; TCF3 (HPRD) [PMID 14592976]; TEK (IntAct/BioGRID) [PMID 23602568]; TGIF1 (HPRD) [PMID 11226163]; TH (BioGRID/HPRD) [PMID 1347949]; TIAL1 (IntAct/BioGRID) [PMID 26496610]; TLK1 (IntAct/BioGRID) [PMID 32707033]; TLK2 (IntAct/BioGRID) [PMID 32707033]; TNFSF11 (HPRD) [PMID 10635328]; TOP2B (BIND/HPRD) [PMID 9155018]; TP53 (BioGRID/HPRD) [PMID 10958792, 21147777, 21187340]; TP53BP1 (BioGRID) [PMID 22990118]; TPD52 (BioGRID) [PMID 35194188]; TPM2 (IntAct/BioGRID) [PMID 26496610]; TRAP1 (BioGRID) [PMID 28099845]; TRAPPC4 (IntAct) [PMID 21826244]; TRIM15 (BioGRID) [PMID 34497368].
MAPK3 interacts with TRIM16 (BioGRID) [PMID 36736316]; TRIM54 (IntAct/BioGRID) [PMID 24722188]; TRIM67 (BioGRID) [PMID 36215168]; TRPS1 (IntAct/BioGRID) [PMID 26496610]; TSC2 (HPRD) [PMID 15342917]; TTC27 (BioGRID) [PMID 26344197]; TTC9C (IntAct/BioGRID) [PMID 26496610]; TTYH3 (IntAct/BioGRID) [PMID 18230642, 18624398]; TUBG1 (IntAct/BioGRID) [PMID 32707033]; TUBGCP3 (IntAct/BioGRID) [PMID 32707033]; TULP3 (IntAct/BioGRID) [PMID 28514442, 33187986, 33961781]; UBA1 (BioGRID) [PMID 26344197]; UBE2V1 (IntAct) [PMID 26496610]; UBE4B (BioGRID) [PMID 29326975]; UBL4A (IntAct/BioGRID) [PMID 26496610]; UBR5 (BioGRID) [PMID 12594221]; UBTF (BioGRID/HPRD) [PMID 11741541]; ULK2 (IntAct) [PMID 20562859]; UNG (IntAct) [PMID 32814053]; USO1 (BioGRID) [PMID 21147777]; USP21 (BioGRID) [PMID 27886188]; USP34 (BioGRID) [PMID 36736316]; UXS1 (IntAct/BioGRID) [PMID 28514442, 33961781]; VCP (BioGRID) [PMID 23383273]; VDAC1 (BioGRID) [PMID 19847302].
MAPK3 interacts with VDR (BioGRID) [PMID 20371703]; VIM (BioGRID) [PMID 35831314]; VPS52 (IntAct/BioGRID) [PMID 24722188]; VTA1 (BioGRID) [PMID 26344197]; WDR43 (IntAct/BioGRID) [PMID 26496610]; WDR83 (BioGRID) [PMID 15118098]; WIF1 (BioGRID) [PMID 33961781]; YWHAG (BioGRID) [PMID 26459638]; ZBTB42 (BioGRID) [PMID 33961781]; ZC3HC1 (BioGRID) [PMID 22955283]; ZCCHC4 (BioGRID) [PMID 36736316]; ZDHHC11 (IntAct/BioGRID) [PMID 28514442, 33961781]; ZNF219 (IntAct/BioGRID) [PMID 21900206]; ZNF444 (BioGRID) [PMID 33961781]; ZNF7 (BIND/HPRD) [PMID 9155018]; ZRANB1 (BioGRID) [PMID 35944360].
MAPK3 is in a complex with ARHGEF2 (CORUM) [PMID 24706358]; CD44 (CORUM) [PMID 17392272]; HDAC4 (CORUM) [PMID 11114188]; HMMR (CORUM) [PMID 17392272]; KDR (CORUM) [PMID 20501673]; KPNA2 (CORUM) [PMID 25728791]; MAPK1 (CORUM) [PMID 17392272, 20501673, 24706358]; PRKCA (CORUM) [PMID 20501673]; PXN (CORUM) [PMID 24706358]; S1PR1 (CORUM) [PMID 20501673]; S1PR2 (CORUM) [PMID 20501673]; S1PR3 (CORUM) [PMID 20501673]; S1PR5 (CORUM) [PMID 20501673]; VIM (CORUM) [PMID 25728791].